# elastic fiber

Organism: Homo sapiens
Source: Harmonizome dataset COMPARTMENTS Text-mining Protein Localization Evidence Scores
Set type: cellular component
Association: protein-cellular component associations from automated text-mining of biomedical literature
Measurement: association by text-mining

An extracellular matrix part that consists of an insoluble core of polymerized tropoelastin monomers and a surrounding mantle of microfibrils. Elastic fibers provide elasticity and recoiling to tissues and organs, and maintain structural integrity against mechanical strain. (Gene Ontology, GO_0071953)

Genes (171):
ELN, FBLN5, ABCC6, FBN1, MFAP2, EFEMP2, LOXL1, LOX, FBN2, EMILIN1, LAX1, MMP2, MMP12, MFAP5, MMP9, AAAS, ELANE, VCAN, LTBP2, FBLN1, FBLN2, FN1, MFAP4, LTBP3, MMP1,
GRHL1, TNXA, TNXB, EFEMP1, TNC, DCN, TIMP1, MGP, SEBOX, CD34, BGN, TGFB1, APCS, LOXL2, AOC2, GGCX, CD68, LTBP4, MMP3, SPP1, SLC2A10, SPHKAP, LTBP1, MMP7, UBL7,
LYZ, TMTC1, EFS, TIMP2, AOC3, HBA1, FYRD1, HBA2, ALDH18A1, SMAD2, SERPINA1, SCGB3A1, MFAP1, CCN2, CTSA, CD79A, APOE, CTSG, MYH11, IVD, PDPN, HACL2, CELA1, CELA3B, CD55,
GORAB, ALPL, MMP14, ST18, FGD1, ENPP1, ATP6V0A2, FMOD, STK10, CCL2, SCN3B, FGF2, SMOC1, ALPG, ALPP, GLB1, TMEFF2, MMRN1, F8, ACAN, CTSS, BMP2, CDSN, FGF18, KHK,
SFTPD, SPARC, LUM, ADAMTS10, NID2, IL1B, COL1A2, BMP1, DNTT, SCPEP1, TGFBR2, ACE, SFTPC, NID1, KIR2DL4, ATP7A, FBN3, SMOC2, EMILIN2, PYCR1, CTSK, MSX2, TBX20, PTGER4, PDGFA,
LOXL3, TGFBR1, IGF1, CST2, ELP4, PYCR2, EGFL7, HOXA11, PYCR3, VWF, SOX18, AHSG, TSKU, CLEC2A, XYLT2, ERCC6, SFTPA1, IDUA, THOP1, IFITM5, CD4, STAC, NALF2, CD44, ANKH,
TTR, PCNA, AMBP, DAND5, LDLR, TAC1, XYLT1, RUNX2, CALCA, ABCC1, PTH1R, ELSPBP1, PROX1, NOS3, CSF2, LGALS3, PTPRK, HMX2, IL1R1, INS, GDF11
